peptidyl-threonine phosphorylation
Homo sapiens, Harmonizome dataset GO Biological Process Annotations 2023

The phosphorylation of peptidyl-threonine to form peptidyl-O-phospho-L-threonine. (Gene Ontology, GO_0018107)

Link: http://amigo.geneontology.org/amigo/term/GO_0018107
Set type: biological process
Association: gene-biological process associations from curated gene annotations
Measurement: association by literature curation

Genes (59):
ACVR1 ACVR1B AKT1 ATF2 CAD CAMK2A CAMK2D CDC42BPA CDC42BPB CDC42BPG CDK1 CDK10 CDK5 CDK5R1 CHEK1 CSNK2A1 CSNK2A2 CSNK2A3 CSNK2B DYRK1A DYRK1B DYRK2 DYRK3 DYRK4 GPI
GSK3A GSK3B HIPK1 HIPK2 HIPK3 HIPK4 LMTK2 LRRK2 MAP3K10 MAPK1 MAPK8 MARK2 MYLK2 OXSR1 PDPK1 PRKCA PRKCD PRKD1 PRKD2 PRKDC ROCK1 ROCK2 SBK1 STK11 STK39
TAF1 TBK1 TGFBR1 TGFBR2 TNKS TTBK1 ULK1 WNK1 WNK3
